Organism: Homo sapiens
Source: Harmonizome
Gene-disease associations curated from genetic association studies

## cerebrovascular disorders; foramen ovale, patent; hyperhomocysteinemia; hypertension
disease cluster belonging to disease group cardiovascular (Genetic Association Database)
Genes: MTHFR

## albuminuria; fibrinogen
disease cluster belonging to disease group hematological (Genetic Association Database)
Genes: FGB, LPL

## learning disorders
Genes: APOE

## pregnancy complications; tic disorder; tic disorders
disease cluster belonging to disease group reproduction (Genetic Association Database)
Genes: DRD4

## choroid diseases; macular degeneration
disease cluster belonging to disease group vision (Genetic Association Database)
Genes: APOE, SERPINF1, SOD2

## fatigue; hepatitis c
disease cluster belonging to disease group unknown (Genetic Association Database)
Genes: SLC6A4, TNF

## bone diseases; degenerative arthropathy ; osteoarthritis
disease cluster belonging to disease group unknown (Genetic Association Database)
Genes: IL1A, IL1B, IL1RN

## type 1 von willebrand disease
disease cluster belonging to disease group other (Genetic Association Database)
Genes: VWF

## albuminuria; cardiovascular diseases
disease cluster belonging to disease group unknown (Genetic Association Database)
Genes: CST3, CST9, CST9L

## asphyxia neonatorum
Genes: GSTM1, GSTT1

## ankylosing spondylitis independent of hla-b27
disease cluster belonging to disease group immune (Genetic Association Database)
Genes: HLA-B

## serum bilirubin concentration
disease cluster belonging to disease group metabolic (Genetic Association Database)
Genes: UGT1A1

## albuminuria among aboriginal australians
disease cluster belonging to disease group metabolic (Genetic Association Database)
Genes: TP53

## autonomic nervous system diseases; syncope, vasovagal
disease cluster belonging to disease group unknown (Genetic Association Database)
Genes: GNAS, GNB3, RGS2

## tumour progression and prognosis
disease cluster belonging to disease group cancer (Genetic Association Database)
Genes: FHIT

## serum estrogen and progesterone concentrations
disease cluster belonging to disease group other (Genetic Association Database)
Genes: CYP17A1

## psychomotor agitation
Genes: APOE, SLC6A4

## alopecia and lumbar herniated disk
disease cluster belonging to disease group other (Genetic Association Database)
Genes: NOTCH3

## aggressive periodontitis
A periodontitis that is characterized by rapid attachment loss and bone destruction in the presence of little local factors such as dental plaque and dental calculus resulting in inflammation and a loss of periodontium. (Human Disease Ontology, DOID_1474)
Genes: IL6

## personality dimensions
The characteristics in behavior that a certain person has. (Experimental Factor Ontology, EFO_0004365)
Genes: CLOCK, FUNDC1, THUMPD2, ZNF180

## musculoskeletal diseases
Genes: COMT

## hypertension; pre-eclampsia
disease cluster belonging to disease group cardiovascular (Genetic Association Database)
Genes: AGT, REN

## flecainide and paroxetine
disease cluster belonging to disease group pharmacogenomic (Genetic Association Database)
Genes: CYP2D6

## atrophy; epilepsy; hyperhomocysteinemia
disease cluster belonging to disease group unknown (Genetic Association Database)
Genes: MTHFR

## black carbon exposure
disease cluster belonging to disease group other (Genetic Association Database)
Genes: CAT, GSTM1, GSTP1, GSTT1, HMOX1, NQO1

## serum urate
disease cluster belonging to disease group metabolic (Genetic Association Database)
Genes: ABCG2, SLC17A3, SLC2A9, WDR1

## post-coital associated preterm births
disease cluster belonging to disease group reproduction (Genetic Association Database)
Genes: PTGDR

## hyperglycemia
Genes: KCNJ11, TCF7L2

## autoimmune diseases; vitiligo
disease cluster belonging to disease group immune (Genetic Association Database)
Genes: NLRP1, PTPN22, TGFBR2, VDR

## gastrointestinal diseases; gastrointestinal hemorrhage; peptic ulcer; peptic ulcer hemorrhage
disease cluster belonging to disease group unknown (Genetic Association Database)
Genes: ACE, AGT, AGTR1


Collection: GAD Gene-Disease Associations
